# ZBED5 (zinc finger BED-type containing 5)

Organism: Homo sapiens
Source: ChEA3 tissue library, urinary
Content: genes co-expressed with the factor in samples of this tissue

Co-expressed genes (300):
ZNF140, DTWD1, ZNF84, ZNF605, ZNF154, ZNF33B, ZNF44, ZNF33A, RSRP1, ZNF559, ZNF558, PGGT1B, SETMAR, ZNF141, ZNF43, PCMTD2, ZNF83, TIA1, LRRC37BP1, CCT6A3P, ZNF708, ZNF248, DMAC2L, ZNF518A, ZNF671,
ZBTB1, ZNF776, TTC17, ZNF160, ZNF254, PIK3C3, ZNF211, TMEM260, SMIM8, THUMPD1, ZNF441, TTC3, GOLGA6L9, ZNF561, DET1, GTF2I, ZNF564, MTERF1, ZNF785, IPO5P1, ZNF10, ZNF415, POLR1HASP, ZNF135, HERC2P9,
SECISBP2, ATXN7L3B, ZNF846, CTD-2554C21.2, NAIP, ZNF195, ZNF253, CASD1, ICE2, ZNF280D, ZMYM2, ZNF75D, KMT5B, ZNF701, SCAF11, POLI, ZFP14, FAM111A, DYNC1LI2, RP11-1023L17.1, RRN3P1, ZNF322, DMTF1, ZNF780B, ZNF611,
KCTD16, KIF27, ZNF616, FAM219B, NREP, ZNF197, SIAH1, ZNF334, NHLRC3, KATNBL1, ZNF559-ZNF177, ZNF493, ZNF417, ARMCX4, ZNF571, ZNF544, RP3-449O17.1, ZNF555, ZNF181, TMEM106B, RAB11FIP2, RBM5, ZNF12, SPDYE5, RALGPS1,
VDAC1P8, HLA-DPB2, ZKSCAN1, NBPF1, ZNF816, PFN1P2, NBPF11, NUDT3, AHI1, GPATCH2L, FBXO25, ZNF433, TRIM44, ARHGAP28, ZNF260, ZNF721, MCPH1, ZNF439, RP11-504P24.3, ZNF808, SPPL2A, ZNF655, ZNF532, PCNX4, FNTA,
ARMH4, ZNF627, ZFP62, SUGT1, EPC1, SYNJ2BP, ZFYVE16, MLH3, CREB1, HOXB3, TRIM13, EPM2AIP1, ZNF487, CEP95, HP1BP3, TIMM23B, NBPF9, HLA-L, ZNF345, PPIP5K2, CFAP44, FAM86B3P, SLC35E2B, MINDY2, GABPB1,
AC006116.20, TSHZ2, NOL4L, ZFP90, LRRC37A3, FBXW8, NBPF12, ZNF596, ZNF320, OGA, ABI2, ANKRD20A5P, AHSA2P, ZNF266, ZNF790, ATF7IP, BMS1P1, C8orf44, ZNF586, CIBAR1, METTL15, RP11-33B1.1, FAM227B, ZNF418, KAT6B,
SPIN3, ZNF606, RP11-255H23.2, NSUN6, ZNF22, KIAA0825, ZNF542P, BAZ2B, ZNF577, CTD-2331H12.5, ATG14, TPTEP1, ZNF813, ZNF426, PEX1, GOLGA8N, ZNF300, TMEM26, OGT, LONP2, CCDC146, TMEM168, ZNF658, ZNF442, PABPC5,
GOLGA8B, TMEM167A, STXBP4, ZNF677, PTPN13, INTS3, L3MBTL1, MCTP2, TMEM198B, CUL5, TRIM52, WHAMMP3, CMTR2, RXYLT1, PCGF3, AC011043.1, ZNF667, ZNF525, TIGD1, MBTD1, RCOR3, PDPR, ZNF69, USP3, KIAA1143,
OFD1, FBXL13, ZNF700, ZNF649, BMS1P2, KRABD4, ZNF354C, CNTN4, RP11-252A24.2, ZNF562, CACNB2, ZNF662, CTD-2331H12.8, TTC14, GUCY2C, ZNF268, ZNF397, GTF2IP20, ZFP3, CBR4, B4GALNT2, ZNF321P, MAGI2, ZNF844, ZC2HC1A,
NOTCH2NLA, ZNF252P, UGGT2, RRN3P3, TCF12, CEP162, ZNF528, ZNF788P, SUPT20H, ZNF548, CAPRIN2, CROCCP3, AKAP9, ZNF814, CEP57, ZNF626, RP11-568K15.1, SNCAIP, ZNF133, RP11-124L9.2, TAB3, ZNF546, SENP7, AP5M1, PLEKHA5,
ZNF443, LPAR6, TEX9, SPEF2, ZNF738, PUS7L, UBXN2B, SPDYE1, SLC68A2P, KRIT1, LRRC37B, CSPG4P12, ABO, ZNF826P, SIGLEC11, DCTN5, FAM149B1, PHF20L1, GOLM2, ZNF93, ZNF91, NPIPB4, ZNF37A, NKTR, KIF28P
